IRX3 (iroquois homeobox 3)
Homo sapiens, ChEA3 tissue library, fibroblast

Content: genes co-expressed with the factor in samples of this tissue

Co-expressed genes (300):
IRX5 JDP2 IER5L SLC49A3 TWIST1 METRNL ZBTB7A PRRX2 STAT5A TNRC18 OSBPL5 TMEM119 RXRA HIC1 EMILIN2 AEBP1 MBD2 ZFPM1 RPL28 EHBP1L1 EN1 NPRL3 COL16A1 C8orf82 TUSC1
UBXN6 UBTF TWIST2 CTDSP1 IRX2-DT PTMS CHD3 ISLR TLE5 SOX12 THBS2 PNMA8B CUEDC1 RARA RNF187 VASN HHIPL1 LMO4 MRC2 JMJD8 MLLT1 ERF NFIX SH3GL1 SRC
ATP10A WIPF1 PXDC1 SLC66A2 PDAP1 GAS1 LAMB2 FBLN2 RAB11FIP3 ABHD17A SHOX2 HOXC6 ADAMTSL1 ATP8B2 TGFB1 MYO1C CAVIN1 MAVS ACTN4 LOXL1 TMEM250 BOC CNOT12 AC005943.2 SNX9
ADGRA2 SLIT3 SAMD1 YIPF2 FOSL2 TAFA5 CTSZ UBE2Q1 TLN2 MAP3K3 PRRX1 ADAMTS2 HOXC4 CLEC11A FZR1 TTC7A AP2A2 FYN HOXC9 S100A4 OAF TRIOBP GNA11 CITED2 POFUT4
MXRA8 ECM2 CENPB SLC2A4RG RAB35 BAHCC1 NMT1 CSNK1G2 PDGFRB RCN3 SBNO2 ADCY7 ZNF777 LMNA TSPAN18 MAMDC4 VDR DDX54 CES1 COL6A2 LRP3 KMT5A COL8A2 UNKL ADCY3
EGFL6 NFATC4 ZBTB47 NUCB1 PPP1R9B CH25H IRS2 RABL6 COL5A1 SYDE1 CXCL12 B3GNT9 MXRA5 RPS6KA4 HOXC5 RING1 SSBP4 TRIM8 CEBPB VSTM4 ADAM12 OPLAH APLP2 CYB561 VGLL3
RP11-958N24.1 RTF1 IRAK3 HEBP2 CCDC80 THRA RAD23B CTIF APCDD1 MYO1E SIX5 RP11-834C11.12 ARHGAP35 LAMP1 TAF10 PLXND1 P2RY11 FNDC1 MICALL1 JPH2 GPX7 RP9P WDTC1 DIRAS1 COL3A1
PPDPF COL5A3 CDC42EP1 HOXD4 CYTH3 MYO1D SKI SLC1A4 ZNF503 HDAC5 CCDC92 TENM2 PLPP3 SORBS3 LRP1 RAB11FIP2 HSPG2 LMCD1 FUZ RAB3IL1 MPND NRN1 ARHGEF40 CERCAM RP11-196G11.1
LENG1 PODNL1 MBD3 TBC1D10B PLEKHM2 SMARCA2 RPL23AP42 SASH1 B4GALT2 TESK1 CTDNEP1 KHNYN HOXC8 SNX12 STK32C H6PD AC009336.19 AC073069.2 HDAC7 SART1 HS3ST3A1 IFITM10 BRICD5 EML3 ELL
IL11RA ZNF395 NFIC ZNF358 ZBED1 EMILIN1 KCND3 IGFBP3 H3C4 TRMT61A ARHGEF25 FOXD1 DAAM2 NAB2 PTH1R GNB2 CHST3 TLN1 PINK1 CDK11B CDC42EP5 DRAP1 DYNLL1P3 C12orf75 LMF2
NTNG1 EIF1P3 DAPK3 SERPINH1 MPRIP EVA1B MXRA7 HOMER3 SAP30L DENND5A SH2D4A STAB1 VIT SORCS2 TCEA3 KLF2 KIF7 CDKN2C FBN1 COL6A1 PACS1 PARVB NTN1 ADM IRX1
CSF1 IRX2 EHD3 CACNA1C NAGLU PKD1P1 ARL2-SNX15 KCNK2 DMWD TMEM109 WDR81 GTF2F1 SIRPA PTK7 BMPER MAP7D1 SPECC1L WIZ ADM2 CD151 GJD3 ZNF787 BACE1 GNAI2 ECI1
